microRNA set: CREBBP
Species: Homo sapiens
Database: miEAA, miRTarBase mature

microRNAs (47):
hsa-let-7e-5p, hsa-miR-100-5p, hsa-miR-1245a, hsa-miR-1251-5p, hsa-miR-1252-3p, hsa-miR-125b-5p, hsa-miR-1264, hsa-miR-1301-3p, hsa-miR-218-5p, hsa-miR-219a-1-3p, hsa-miR-2681-5p, hsa-miR-302c-5p, hsa-miR-3143, hsa-miR-3183, hsa-miR-324-3p, hsa-miR-325, hsa-miR-338-5p, hsa-miR-33a-3p, hsa-miR-4264, hsa-miR-4268, hsa-miR-4328, hsa-miR-4517, hsa-miR-4635, hsa-miR-4641, hsa-miR-4684-5p,
hsa-miR-4723-3p, hsa-miR-4765, hsa-miR-4797-3p, hsa-miR-517-5p, hsa-miR-5193, hsa-miR-543, hsa-miR-5586-3p, hsa-miR-5680, hsa-miR-5681b, hsa-miR-571, hsa-miR-601, hsa-miR-628-3p, hsa-miR-6507-3p, hsa-miR-6512-5p, hsa-miR-660-3p, hsa-miR-6729-3p, hsa-miR-6769b-3p, hsa-miR-769-5p, hsa-miR-802, hsa-miR-8079, hsa-miR-935, hsa-miR-942-5p
